microRNA set: lipid storage
Species: Homo sapiens
Database: miEAA, miRPathDB GO Biological process mature

microRNAs (7):
- hsa-miR-155-5p
- hsa-miR-203a-3p
- hsa-miR-223-3p
- hsa-miR-138-5p
- hsa-miR-9-5p
- hsa-miR-126-3p
- hsa-miR-199a-5p
